C11orf44
Homo sapiens, miEAA, miRTarBase mature

microRNAs (18):
- hsa-miR-4714-5p
- hsa-miR-548aw
- hsa-miR-4539
- hsa-miR-7-2-3p
- hsa-miR-5010-3p
- hsa-miR-1468-3p
- hsa-miR-203b-3p
- hsa-miR-3611
- hsa-miR-146a-3p
- hsa-miR-548x-5p
- hsa-miR-2113
- hsa-miR-548f-5p
- hsa-miR-758-3p
- hsa-miR-548aj-5p
- hsa-miR-1323
- hsa-miR-548g-5p
- hsa-miR-7-1-3p
- hsa-miR-548o-3p
